phosphatidylinositol phospholipase C activity
Macaca mulatta, Gene Ontology annotations

Catalysis of the reaction: a 1,2-diacyl-sn-glycero-3-phospho-(1D-myo-inositol) + H2O = 1D-myo-inositol 1-phosphate + a 1,2-diacyl-sn-glycerol + H+.

Identifier: GO:0120548
Synonyms: phosphatidylinositol phospholipase C-type activity
Parent terms: is a C-type glycerophospholipase activity
Aspect: molecular function
Evidence codes: IEA electronic annotation

Genes annotated directly: enables, IEA (7):
PLCB1, PLCB2, PLCB3, PLCB4, PLCD1, PLCD4, PLCG1
